# Tonsil-L2-myeloid Multiome

Organism: Homo sapiens
Source: Enrichr library Azimuth 2023
Set type: marker genes of a cell type
Resource: https://azimuth.hubmapconsortium.org/

Genes (9):
- GPR157 (G protein-coupled receptor 157)
- ARHGEF10L (Rho guanine nucleotide exchange factor 10 like)
- TMEM51 (transmembrane protein 51)
- FGR (FGR proto-oncogene, Src family tyrosine kinase)
- PADI2 (peptidyl arginine deiminase 2)
- TMEM51-AS1 (TMEM51 antisense RNA 1)
- FHAD1 (forkhead associated phosphopeptide binding domain 1)
- CSF3R (colony stimulating factor 3 receptor)
- PHC2 (polyhomeotic homolog 2)
